Organism: Candida parapsilosis CDC317
Source: Gene Ontology annotations
Aspect: molecular function
Evidence codes: IEA electronic annotation

Genes annotated directly (1):
- MPH1 (3'-5' DNA helicase): enables, IEA

GO term: four-way junction helicase activity
Unwinding a DNA helix of DNA containing four-way junctions, including Holliday junctions, driven by ATP hydrolysis.
Identifier: GO:0009378
Synonyms: ATP-dependent four-way junction DNA helicase activity; ATP-dependent four-way junction helicase activity
Parent terms: is a DNA helicase activity
